# Gastroesophageal Reflux

Organism: Homo sapiens
Source: Comparative Toxicogenomics Database

Marker or mechanism genes (4):
- ABAT (4-aminobutyrate aminotransferase): PMID 21552517
- CXCL8 (C-X-C motif chemokine ligand 8): PMID 18193101, 20616304
- PTGS2 (prostaglandin-endoperoxide synthase 2): PMID 21451212
- TAC1 (tachykinin precursor 1): PMID 20616304

Identifier: MESH:D005764
